# Baraitser-Winter syndrome 1

Organism: Homo sapiens
Source: Rat Genome Database disease ontology annotations
Evidence codes: IAGP association of genotype and phenotype

A Baraitser-Winter syndrome that has material basis in heterozygous mutation in the ACTB gene on chromosome 7p22. A subset of patients have a larger deletion of chromosome 7p22 including the ACTB gene and additional variable genes, consistent with a contiguous gene deletion syndrome.

Genes annotated directly (2):
- ACTG1 (actin gamma 1): IAGP from ClinVar PMID:25741868
- ACTB (actin beta): IAGP from ClinVar; IAGP from OMIM; IAGP from ClinVar PMID:12325076; 12 more

Identifier: DOID:0081112
Synonyms: BRWS1; iris coloboma with ptosis, hypertelorism, and mental retardation
Parent terms: is a autosomal dominant disease; is a Baraitser-Winter syndrome
